# multiple hooks

Organism: Caenorhabditis elegans
Source: WormBase phenotype annotations

Male animals exhibit multiple copulatory hooks. In wild type C. elegans males, a single hook is normally present.

Genes whose perturbation gives this phenotype (2):
- lin-15B (Protein lin-15B): (allele) WBPaper00045644
- lin-15A (Protein lin-15A): (allele) WBPaper00045644

Identifier: WBPhenotype:0002464
Parent terms: is a hook development variant
